Transcription factor: Etv4 (ets variant 4)
Species: Mus musculus
Database: TFLink, small- and large-scale evidence

Targets (3650):
Sugct, Ppcs, Fxyd5, Csnk1g1, Hnrnph1, Cpne1, Dnaaf10, Hsp90aa1, Zfp64, Gm10719, Ppp3ca, Slc15a3, Blcap, Lias, Arsa, Zfp637, Gm5148, Ablim1, Xpnpep3, Zmynd15, Tzmp1, Osbpl2, Invs, Edc4, Stab1,
Polr3d, Zfp184, Cdk14, Gtpbp2, Slc35b1, Mrpl32, Ppm1g, Srebf1, Naa60, Amacr, Rptor, Agbl5, Supt6, Actb, Dus2, Dapk3, Dym, Fastk, Nr2f2, Ccdc124, Crls1, Garin1b, Trap1, Cdk5rap2, Zkscan17,
Ier5, Aip, Tmem222, Gpx4, Tut1, Dxo, Tsn, Fbxw9, Sox9, Alad, Hilpda, Sec62, Antxr2, Gm28036, Ddit4, Tfap4, Per2, Mfsd11, Rps6kb2, Snapc3, Gm10644, Mideas, Myzap, Zfp623, Rab11fip1,
Pik3r2, Gins4, Ddx19b, Fbln2, Tubb2a, Dglucy, Fam185a, Abca4, P4hb, Jak1, Maml1, Dnajc17, Cox7c, Trpm8, Rpusd4, Ralgapb, Mob1a, Psmd2, Ctnnal1, Ints3, Tars1, Cmc2, Cdca5, Kiz, Pnp,
Abcd3, Angptl2, Hyls1, Fubp1, Tmf1, Wdr5b, Trim41, Lrsam1, Mef2a, Armc9, Ppfibp1, Pick1, Dhrs9, Il24, Fbxl17, Polr2f, Ssna1, Ing1, Ddx42, Ywhab, Kbtbd4, Syt12, Pdik1l, Man2b1, Vgll4,
Pxdc1, Gatad2a, Coq9, Tubd1, Bmal1, Tecr, Man2c1, Ptges2, Trip11, Nucleolin, Krtap4-25, Ubox5, Haus8, Znhit2, Atf7, Atl2, Yaf2, Ntmt1, Mrpl28, Sik3, Pak1ip1, Plin3, Cd68, Pmf1, Ndufb9,
Tspyl1, Fbxo32, Coa3, Fbxo48, Actn1, Gmeb2, Ube2f, Slc2a4, Agfg1, Rchy1, Rnd3, Grcc10, Tm9sf4, Vmp1, Bbs2, Lyrm7, Slc25a15, Hax1, Rnf149, Cic, Zfp384, Pecr, Tpi1, Socs3, Stat3,
Slc25a19, Sqstm1, Lbhd1, Pde12, Rnf8, Epn1, Cfap20, Tial1, Rmdn3, Tbcc, Eif2s3x, Fbxo36, Micos13, Ppp4r3a, Rwdd2b, Il1r1, Adnp, Hdhd2, Selenot, Abhd17a, Spcs1, Ubr5, Armc6, Ube2k, Mtmr4,
Lyset, Wwox, Asnsd1, Cinp, Cdkn2aip, Fhdc1, Rtkn, Msantd2, Snx12, Trim23, Cnot9, Scyl3, Efcab11, Gorab, Recql, Abcb10, Smpd4, Guf1, Kmt5a, Gemin5, Sowahc, Tatdn2, Cct4, Ift140, Anapc5,
Bola1, Rtel1, Map2k2, Gls, Parva, Ccng2, Hira, Szt2, Rab3gap2, Zfp513, Gm49342, Edem2, Acadvl, Eif2s1, Gm5627, Cript, Fip1l1, Tgfbr3, Plekhf1, Zzz3, Rad9a, Ptpra, Cfdp1, Ppp2r5e, Gdnf,
Taz, Zc3h6, Macroh2a1, Bop1, Wdfy1, Cacybp, Vim, Rps11, Zmynd8, Zfp397, Mrpl2, Mxd3, Utp6, Apaf1, Mmp24, Crat, Cntd1, Tpr, Eif1ad, Rpl6, Fth1, Afg3l1, Psmb3, Ndc1, Ehbp1,
Polr3g, Katnbl1, Tuba1a, Farp2, Tex14, Gpank1, Rab28, Stambpl1, Cluh, Slc60a2b, Mlec, Mms22l, Klhl21, Hells, Tlnrd1, Cxcl16, Lamb3, Specc1l, Jmjd7, Tkt, Nipa2, Smim30, Hnrnpul2, Rplp0, Fancc,
Nrp2, Tgfbr1, Ssr3, Pdcd2, Bbs10, Mrpl52, Fancm, Arl15, Gramd2a, Hps6, Rabif, Zfp672, Dhx30, Recql4, Sec61a2, Ngef, Eef1b2, Mmp9, 4833439L19Rik, Prorsd1, Ccnc, Eif3j1, Rrs1, Cul4a, Dbi,
Hmgcr, Anapc10, Lims1, Krr1, Tra2b, Dnal4, Kdm1a, Aars2, Supt5, Glg1, Manba, Nsmce3, Cox15, Tinagl1, Tpm2, Dnlz, Psmg2, Alkbh1, Dnase1l1, Zfp41, Chchd6, Zc3h10, Il7, Mcph1, Rasa3,
Lamc2, Fntb, Scmh1, Nsmce2, Ccnf, Ciz1, Lrrc10b, Btbd10, Banf1, Map3k7, Nfya, Crocc, Scly, Dtd1, Spag9, Ddah2, Ptk2, Slc35b4, Trip6, Slc35h1, Por, Gadd45g, Phpt1, Kctd9, Stam2,
Arnt, Klhl18, Pxn, Opa1, Ost4, Afg2a, Secisbp2, Scaf1, Rab11b, Cisd3, Mapk12, Rai14, Suclg1, Tmco6, Adrm1, Eaf2, Trmt5, Mapkapk5, Dhx37, Ubb, Mrtfb, Stmn1, Mgst3, Rnf123, Nelfb,
Map3k10, Ndufs2, Polr2e, Snd1, Exo1, Acot8, Ddx27, Coq10b, Tnfaip1, Orc2, Pnrc1, Timmdc1, Sf3b4, Mex3c, Foxred2, Sco1, Trip4, Junb, Mavs, Vti1a, Psmb2, Cpne3, Zfand5, Mrpl11, Ark2c,
Incenp, Relch, Mllt6, Avpi1, Brca1, Mdh2, Tjp2, Irf2, Eef1akmt4, Rex1bd, Lpcat2, Kdm5c, Rbm7, Gatd1, Rab24, Kdm5a, Ppp1r15a, Stoml1, Edrf1, Gm49486, Slc35a1, Uaca, Psma6, Dnph1, Mrpl37,
Eci1, Dnajb4, Mbnl1, Vps11, Serf1, Ttc1, Traf4, Gng11, Api5, Washc1, Rsrc2, Pcolce, Rnf121, Ppp2r5d, Dusp3, Arpc5l, Itgb1, Hsd17b8, Atf2, Ankrd22, Babam2, Tdp1, Arhgap27, Nudt5, Chkb,
H2bc22, Cnnm4, Med28, Galnt15, Usp8, Gm27029, Tecpr2, 1110004F10Rik, Qdpr, Serbp1, Rabggtb, Fus, Ep400, Mapda, Tmod4, H2bc18, Dpp8, Smarcc1, Lypd3, Lgals2, Banp, Osgep, Stx8, Esyt1, Tbcd,
Vps54, Rbm42, Gm42674, Zdhhc8, Kctd5, Miga2, Arf4, Coq8b, Ube3d, Tspan14, Isca1, Pdk3, Coq4, B3gnt2, Ndc80, Slc50a1, Hus1, Ctsa, Akap13, Pigb, Ndufb8, Phactr4, Capn1, Cpd, Ercc3,
Ankrd26, Cp, Syt8, Camk2d, Mob4, Mgat4b, Cdpf1, Psmd12, Cnp, Wsb2, Ikbkg, Pyroxd2, Ndufaf3, Rpn1, Nt5dc1, Ensa, Scyl1, Pou2f1, Dpm1, Dcaf13, Gjb4, Prkag1, Stk11ip, B3galt6, Taf6,
Tatdn3, Pgrmc2, Arrdc3, Csnk1g2, Pef1, Mtif2, Poln, Pih1d1, Preb, A430033K04Rik, Aco2, Ints5, Ovca2, Cdkn1a, Rnf183, Fam162a, Wdr12, Tatdn1, Clca3a1, Mmp2, Pmp22, Hnrnpk, Ska3, Gfod1, Htra1,
Sgms1, Srsf2, Zfpl1, Sgf29, Rtn4, Ubxn4, Pgls, Gm26965, Opa3, Pdcd11, Nup54, Sgo2, Vamp1, Pheta2, Thoc1, Mrpl40, Sec31a, Rpl23a, Pold2, Ilrun, Ints7, Myl12a, Sdccag8, Tsnaxip1, Helb,
Exoc8, Coq5, Gtf3c1, Amn1, Ifi211, Atp13a4, Csf3, Crybg1, Podnl1, Calm1, Rps27l, Rpl28, Cactin, Gcdh, Aak1, Fn1, Rps9, Plekhh3, Ehmt2, Med11, Pkn3, Prpf19, Eri1, Tmem116, Mob1b,
Uba52, Zfp36, Cpsf4, Gm10717, Mettl9, Phf19, Ddx19a, Rpl3, Gosr2, Apobec3, Nr4a2, Tepsin, Cpb1, Slc39a6, Rprd2, Nab2, Upf3a, Fgfr3, Cpsf1, Kif18b, Lmna, Slc37a4, Mtfr1, Eya2, Nenf,
Ppt2, Mrps15, Rhbdf2, Lsm5, Taf15, Zfp617, Cdc20, Gtf2h1, Tyw5, Rpap1, Erg28, Stip1, Cbx5, Kcnab1, Tmem258, Tmem44, Brd10, Dusp6, H2ac7, Uros, Rfx1, Qrsl1, Ankrd13c, Ppp4c, Gtf2e1,
Ddx59, Eef1akmt1, Khsrp, Rpl26, Cspp1, Krt18, Mtf2, Immt, Slc38a6, Dynap, Mepce, Slc5a6, Mast4, Nop2, Capzb, Cyth1, Ca5a, Cox20, Sertad2, Ptms, Tlr4, Slc25a46, Dync1li2, Dph7, Herc2,
Irf8, Spty2d1, Zfp729a, Efna1, Imp4, Dtwd1, Lonp1, Cldnd1, Rad50, Wdpcp, Khdrbs1, Sfr1, Styxl1, Hadhb, Ifi30, Pusl1, Rgp1, Tcta, Tmem179b, Dctpp1, Hagh, Rabl3, Dsn1, Ctbp2, Tmie,
Utp15, Lmo7, Lrrc24, Spc25, Abce1, Pax8, Krt80, Meak7, Sh3gl1, Atn1, Atg16l2, Tor1b, Foxj1, Sned1, Fam229b, Fgd6, Prmt7, Rrp7a, Frat2, Abhd2, Mapt, Irgm2, Hspa9, Aimp1, Uqcrb,
Gabpb1, F3, Trip12, Rplp2, Snx11, Elf1, Per3, Psmb6, Rbks, Nifk, Dpp3, Eps8, Orc5, Maea, Ppig, Mamdc4, Rab11a, Dazap1, Cryzl1, Rbm33, Aatf, Snhg16, Sestd1, Retreg3, Arl14ep,
Arfgap2, Cth, Plscr1, Gm20517, Snip1, C730034F03Rik, Camk2b, Map2k1, Nr1d1, Purb, Btg1, Nek11, Ptpn22, Ugp2, Atp7a, Elf2, Cald1, Crisp1, Mrpl21, Gstp1, Tmem79, Tm4sf1, Pdlim7, Wdr76, Thumpd1,
Glul, Ndufaf4, Rad51c, Eme1, Polr3a, Bace1, Ncdn, Gadd45a, Wapl, Rrp36, Zrsr2-ps1, Clu, Fcho2, Gm28778, Vasp, Wsb1, Atp5pf, Bnip1, Mrnip, Daxx, Slc30a9, Psmd13, Rwdd1, Gtf2b, Cnot1,
Phf5a, Shb, Errfi1, Wfdc2, Egfr, Mecr, Ftsj3, Pdgfa, Pik3r3, Vrk2, Atp5mg, Mcm8, Zfand2a, 2410002F23Rik, Ddx56, Srsf7, Ndufaf8, Tmem107, Fkbp1a, Mterf3, Bacc1, Fscn1, Ppih, Btrc, Rbm25,
H2bc4, Fam135a, Chp1, Tor1aip1, Tmem131, Sap30bp, Pdia3, Slc7a6os, E2f3, Polr3k, Senp3, Mtg2, Fam110c, Necap2, Gnl1, Arglu1, Lancl2, Bccip, Gapdh, Septin7, Snai1, Aspm, Plin2, Pcgf1, Mcat,
Dusp5, Eif3d, Tlcd2, Smarca4, Abhd13, Klf5, Sgms2, Ndufaf5, Rps10, Oat, 1700056E22Rik, Iqsec1, Chd3, Gtf2a2, Adcy7, Bag2, Tmem168, Primpol, Tmco1, Rnf44, Ptrhd1, Tmem154, Rreb1, Gm10699, Ripk2,
H2ac4, Gm42878, Gga3, Zfp568, Dlc1, Batf2, Tpd52l2, Tmem209, Ccnd2, Parp3, Atg5, Cby1, Mtfr2, Tomm20, Phf21b, Atp8b2, Ap5s1, Wdr73, Snrpd1, Epc1, Klhdc4, Elp3, Ggta1, Lfng, Spindoc,
Camta2, Foxp4, Xrcc1, Satb2, Rbm15b, Osbpl3, Nop56, Ramacl, Taf11, Iqcc, Taf4b, Mis18a, Zfp213, Taf6l, Apip, 3110070M22Rik, Pcyt1b, Pkp4, Smad3, Vwa7, Pdcl3, Acap3, Scn5a, Fem1a, Polr3c,
Ice1, Tmem267, Tspan4, Atxn2l, Odad4, Bms1, Thrap3, Commd5, Mmp14, Ccdc117, Nsmf, Tiam1, Extl3, Vcf1, F2rl1, Gss, Mta2, Rad17, Gm20422, Cox7a2l, Ddr1, Lamb1, Ptpn11, Pdlim2, Eif3c,
Gne, Sh2d5, Tert, Usp3, Loxl3, Tcf19, Fkbp15, Prkrip1, Tmed1, Ints8, Neurl2, Sfi1, Exosc10, Lrrc49, Mlph, 4930558K02Rik, Pygo2, Ddx39b, Ankrd24, Fut8, Rbm26, Rab5c, Smu1, Anapc15, Rbbp8,
Serf2, Smc3, Plekha4, Rpl34, Ddx55, Mknk2, Lama3, Actn3, Virma, Gtpbp8, Bst1, Slc26a2, Eif3a, Serac1, Trp53bp2, Pcmt1, Fermt1, Spata2, Ctsh, Tdrd3, Mgat1, Tsg101, Atat1, Sirt3, Gjb3,
Slc49a3, Sec61b, Tpp2, Mrps6, Tmem18, Gin1, Aox1, Zfp36l1, Canx, Stk35, Med21, Dgcr8, Proser3, Cox8a, A930033H14Rik, Atp5f1a, Peli1, Pbrm1, Il18rap, Mff, Use1, Naxd, Fank1, Ddx18, Shcbp1,
Bloc1s5, Trappc6b, Comt, Jmjd4, Them6, Myl6, Wwtr1, Col27a1, Uchl5, Cpsf6, Myg1, Stxbp4, Ube2d2a, Spata31e2, Ocel1, Snx5, Zbed4, C1qtnf1, Ndufv2, Nme6, Mtarc1, Xndc1, Nudt9, Tle1, Ywhaq,
Tst, Tpra1, Eif2b5, Oit3, Prorp, Sertad4, Arhgef19, Usp5, Ankrd1, Exoc4, Dnajc7, Nars1, Mrpl1, Plec, Chd2, Zfp335, Fosl2, S100a2, Nopchap1, Stk36, Adipor1, Ap5z1, Aste1, Pin1, Nuf2,
Pdk2, Pes1, Rbm34, Lrrc8a, 2310061I04Rik, Rplp1, Lbh, Cited2, Pccb, Mbtps1, Dhps, Lmf1, Tnfsf9, Armh3, Zfp846, Npff, Eif4g2, Wdr6, Sra1, Mtg1, Col7a1, Hdac7, Mrtfa, Ttc7, Gtf3c5,
Tom1l1, Ccl9, Lrrc20, Mpc2, Glod4, Mysm1, Cox14, Atg4c, Pigc, Pabpc1, Bnip3l, 6430550D23Rik, Avl9, Fzd7, Ttc4, Ttc39d, Scfd1, Cdh13, Ptrh2, Rnpc3, Acyp1, Pard6b, Zbtb8a, Rhobtb1, Saxo6,
Cenps, Stag1, Nolc1, Procr, Rcc1, Nars2, Lats1, Pea15a, Nsun2, Smad6, Mgme1, Blmh, Ncbp1, Fktn, Rdh5, Derl2, Aasdh, Usp39, Tpbg, Pcf11, Scd1, Pold3, Ubn2, Ccdc47, Ciapin1,
Elp6, Spag5, Cyb5rl, Pkmyt1, Spryd4, Madcam1, Hfe, Tsen34, Ovol1, Kpna1, Ap1ar, Cog5, Sdc4, Sf3b3, Traf7, Chuk, Naa40, Flii, Ndufa11, Mapkbp1, Psma5, Nek2, Sertad1, Cdk1, Rras,
Noazfp, Apbb3, Dpcd, Drg1, Hnrnpab, Il18r1, Osbp, Gm14137, Myo1c, Heatr6, Ccdc97, Rps26, Tmsb10, Timp2, Mdn1, H2ac25, Bclaf1, Aspscr1, Cops9, Gtf3c3, Pigq, Stk32c, Pts, Nkapd1, Mrps7,
Hspe1, Ubfd1, Itfg2, Amotl1, Slc29a2, Srd5a1, Asap1, Dera, Appbp2, Sar1a, Rraga, Espl1, Slc3a2, Rpf2, Sde2, Ube2i, Xpnpep1, Akt1, Zscan12, Hspa5, Dhx38, H2ac13, Stxbp3, Lbr, Snrpd3,
Hspa1b, Zbtb6, Tnc, Hps5, Snrnp70, Galr3, Dnajc16, Sirt7, Pbld1, Pdcl, Plat, Ylpm1, Rnf11, Kansl1, Fastkd1, Cenpw, Arsk, Uqcc4, Ube2n, Dag1, Mthfr, Arf2, Slx4ip, Myh9, Tpm1,
Mmut, Lsm8, Pex1, Glb1l, Mrm2, Abcd4, Arl2, Ptp4a1, Rhoq, Vamp3, Mustn1, Tnks, Bicdl1, Gnas, Zc3h11a, Gm29427, Rprd1b, Spef1, Cnbp, Psmb4, Map3k8, Pno1, Kdm4b, Tsc22d1, A330017A19Rik,
Usp37, Csnk2b, Gm20403, Ube2c, Ndufv1, Sppl2a, Mboat7, Qpctl, St13, Mafb, Zfp790, Spag4, Uck2, Letm1, Ankmy1, Dcbld2, Prpf38a, Tysnd1, Tmem165, Dctn3, Qtman, Pbld2, Mrpl50, Zmat3, Ube2g1,
Tbc1d13, 4933430I17Rik, Brms1, Zdhhc14, Ereg, Slc25a10, Rpl12, Slc39a3, Rpl13, Fam227b, Zfand3, Tmem237, Fuca1, Tigd5, Haus6, Mplkip, Septin11, Terf2ip, Plk2, Tmc8, Ptgs2, Polr1has, Ctcf, Whr1, Ufsp2,
Ets1, Ccni, Plscr2, Uba2, Mrpl30, Zfp11, Rps19, Urgcp, Pafah1b1, Nfat5, Nup107, Snrpb, Nol11, Smtn, Spred2, Slco4a1, Fam91a1, Lsm2, Ccdc137, Tesk1, Tor1aip2, Atg16l1, Focad, Rictor, Dph6,
Zfp383, Dtymk, Natd1, Med7, Top2a, Zfp809, Ncbp2, Ipo5, Cfap77, Pdap1, Gfm2, Dusp10, Tmtc3, Pkd2, Klhdc2, Vps52, Osgin1, Mrpl15, Il6, Snx6, Slc9d1, Ubl5, Sipa1, Ss18l1, Cnpy2,
H2az2, Ttc9c, Rab5a, Bsg, Ldb1, Wdr90, Rlim, D2hgdh, Qtgal, Zfp784, Cav1, Ankrd16, Dnajc5, Ptbp3, Fbxl12, Tnrc6c, Polr2d, Galk2, Rgs2, Nrdc, Acad12, Rcl1, Pgk1, Cnksr1, Ano6,
Ldhd, Krtap2-22, Mapk1, Tank, Poldip2, Smim14, Krt7, Tbrg1, Atp5me, Rbm38, Atad3a, Phtf1, Mri1, Dlst, Hps4, Dhrs7b, Dzank1, Unc13a, Nub1, Nectin2, Tmpo, Sec61g, Polr2g, Rangap1, Mafa,
Igfbp4, Stam, Rbm22, Katna1, Itfg1, Btk, Pttg1ip, Tirap, Slc25a51, Arih1, Abl2, Ssh1, AK157302, H2bc3, Fmc1, Hddc2, Mylip, Siah1a, Eprs1, Mblac2, Trmt2a, Tpd52l1, Slc2a1, Emsy, H2-K1,
Ctsl, Zkscan3, Tdrd7, Rsbn1, Cd2bp2, Sgsm2, Gm37240, Mrpl53, Map3k20, Hif1an, Map3k3, Tmem175, Surf1, Pigyl, Gpr107, Sumf1, Kat2a, Psme3, Pi4kb, Las1l, Ciao2b, Nufip2, Polr3f, Ggps1, Rapgef2,
Cnih1, Tmem223, Prss46, Gramd4, 4933406P04Rik, Golga1, Syncrip, Hnrnph3, Exosc1, Grina, Sgk2, Nfkbil1, Dido1, Itpkb, Prdx2, Txn1, Togaram1, Rpl22l1, Klhl40, Odr4, Fam76b, Frmd8, Asf1b, Sphk2, Nras,
Hjurp, Senp1, Anapc2, Osbpl10, H2ac12, Eif1, A930004D18Rik, Tmem128, Sec11c, Ipo13, Odf2, Clpb, Ap4m1, Mcm7, Fbxl8, Psmd1, Tube1, Clcn2, Cd5, Lrp4, Rmnd5b, Parpbp, Cct8, Accs, Fcsk,
Micos10, Fen1, Krt14, Rpl17, Mrpl44, Pigx, Eif4h, Upf2, Malsu1, Stx18, Slc66a3, Rpl36a, Arhgap21, Srf, Pigf, Wwc2, Ears2, Spg11, Ssu72, Cpeb3, Usp19, Serpinb8, Nufip1, Rcan1, Ppdpf,
Cul7, Srp14, Dcaf17, Gdi1, Fam20b, Rtf2, Dst, Rrp15, Zfp251, Cyb5r4, Stub1, Srsf1, Tfcp2, Aqr, Smc2, Mrpl14, Asph, Usb1, Med16, Twist1, Tns3, Cwc25, Amz2, Scarb1, Atp6v1g2,
Mrpl17, Zfp142, Faap100, Ecsit, Gucd1, Ifnlr1, Aacs, Insig1, Dctn5, Srcap, Srrm1, Klhl12, Gxylt1, Zfp386, Arid1a, Cfap184, Trim39, Ro60, Actr10, Pcbp1, Nit2, Bdkrb2, Vti1b, Oxsr1, Selenof,
Pex11b, Slc75a1, B4gat1, Nusap1, Mast2, Tbrg4, Mus81, Hspd1, Sec16a, Cetn4, Rps6kc1, Zfp655, Oip5, Mndal, Crip2, Lxn, Slc9a1, Cdk2ap2, Rpa1, Wbp4, Ptcd2, Amigo3, Pias3, Etfa, Rpl36,
Tmem167, Gtf2f1, Dusp18, Fkbp3, Ints10, Slc25a35, Srsf3, Rpl11, Lgr6, Cdk7, Tpst2, Ctdp1, Smg7, Lsm1, Zfp367, Exoc3, Wdr55, Fastkd5, Trrap, Cdr2, Gan, Ifrd1, Cnpy3, Rsl1d1, Msmo1,
Chrac1, Jun, Tmem185b, Zfhx2, Cs, Cab39l, Atf7ip, Pdp2, Slc72a1, Zfp82, Hsd17b7, Arhgap11a, Srsf6, Higd2a, Anks3, H2az1, Zc3h3, Lpcat3, Actr1b, Kitl, Mafg, Adgra1, Eps15l1, Gpalpp1, Sigmar1,
Impdh2, Col8a1, Ppp1r7, Tm9sf3, Mtrr, Ncbp2as2, Tnk2, Gm42957, Fem1c, M1ap, S100a1, Sart1, Uxs1, Klf9, Slc35b2, Ehd4, Wdr19, Zswim4, Ect2, Ccbe1, Inip, Gm7008, Sugp1, Fblim1, Hycc2,
Cers5, Ino80e, Csrnp2, Calr, Med20, Plekho2, Zbtb8os, Glce, Paip2, C3, Lnpk, Mif4gd, Prkar1b, Zfp958, Zfp7, Gale, Mrpl9, Tbc1d7, Entpd7, Snai3, Psmd9, Plk4, Ccdc138, Pim3, Pola2,
Gtse1, Dctn1, Caprin1, Josd2, Nhlrc3, Pate2, Sack1d, Acat2, Bcl2l1, Rhog, Lgi4, Bag6, Rnf20, Rapgef6, Atxn7l3, Ctdspl2, Gm9958, Slc26a1, Hddc3, Actg1, Foxp1, Nkiras2, Tmem161a, Ccdc91, Orc1,
Polr2a, Glis3, Plekhg3, Wdr47, Degs1, Nck1, Mcoln1, Nit1, Rnh1, Hes1, Cap1, Slc33a1, Prkcd, Ppp1r8, Slc9a8, Pacc1, Baz1b, Arl5b, Yy1, Srpra, Trex1, Drosha, Mief2, Oser1, Ivd,
Creld2, Dolpp1, Atp5mc1, Creb1, Nudt3, Ankrd17, Slc25a30, Chpf2, Gtpbp4, Ube2q1, Crcp, Chmp2a, Qtrt2, Nt5c2, Churc1, Ddb1, Tmem65, Plod2, Rnf39, Aurkaip1, Ptbp1, Rnf19a, Rars2, Ywhah, Ift38,
Adam17, Mrps2, Rps6kb1, Eif4a3, Dstyk, Npm3, Eftud2, Chek1, Kif11, Golgb1, Mfsd2a, Hadha, Cdk12, Slc25a22, Pgap3, Emc1, Prpf4, Lztr1, Odaph, Mtnd5, Kctd18, Zfp148, Cstb, Nadsyn1, Rps4x,
Btf3, Zfp839, Zfp81, Sh2d3c, Cdk5, Efhd2, Zc3h4, Tmem132a, Gm28043, Scaf8, Atp6v0a1, Rabepk, Dclk1, Ccdc43, Skp2, Osbpl11, Stimate, Mdm4, Thop1, Gabarap, Ranbp2, Tmem151a, Ahctf1, Poll, Pcbd2,
Ighmbp2, Dnaaf19, Arhgap23, Atad1, Ap3m1, Txnrd1, Rab11fip3, Gmppa, Gm20390, Clcf1, Atad2, Rrp1, Cep250, Hsdl2, Ankrd12, Rmi1, Laptm4b, Sugp2, Myo18a, Pin4, Rps23, Mief1, Hnrnpdl, Fbf1, Gtpbp6,
Osgepl1, Traj32, Prdx1, Nol12, Epb41, Pcbp2, Btbd3, Rbm17, Gfm1, Commd9, Actr2, Eef2, Dr1, Nbr1, Oaz1, Setdb2, Dhx8, Csnk1e, Dnajc19, C2, Vdac2, Zfp292, H3c1, Tasor2, Plcb4,
Nup133, Sec24a, Rbm5, Vps53, Dmpk, Cops7a, Qars1, Ddx21, Dcaf8, Trib1, Nde1, Zswim6, Adk, Kcnab3, Baalc, Ppp1r12b, Pofut2, Rps24, Slx9, Atm, Nelfa, Son, Agtr2, Atp6v0c, Sprr1a,
Dusp9, Smg5, Mrpl51, Ube2z, Cflar, Or4a67, Enthd1, Ist1, Rab35, Fbxl6, Zbtb47, Pask, Erich1, Skp1, Fgfr1, Smcr8, Has2, Glmp, Zfas1, Adh5, Hdhd3, Nectin1, Tmem169, Zc3h12a, Nasp,
Unc45a, Trmt44, Sypl1, Rnd1, Ndrg1, Tcim, Atrn, Gba1, Mrpl18, Zmym1, Aldh3b1, Ankle2, Mpzl1, Uqcr11, Tgfbrap1, Kcnk2, Wdtc1, Helq, Mpz, Hs2st1, Mphosph9, Zcchc9, Ncaph2, Erp29, Ndel1,
Washc4, Cep89, Slc25a39, Alg1, Pprc1, Ddx23, Shf, Uqcrc1, Tubgcp5, Tmx4, Mterf4, Git2, Polr2j, Frmd6, Hspb6, Prpf38b, Zfp764l1, Exosc4, Ptpn1, Gstcd, Snx13, Gmcl1, Kmt2a, Znfx1, Ak6,
Fnbp4, Srsf5, Fam89b, Dcaf6, Pop7, Slc61a1, Nup153, Chordc1, Rpl32, Bub1, Nuak1, Ankrd40, Phkb, Klf2, Ubc, Catsper2, B9d2, Tstd2, Dusp12, Ulk2, Cdc42se2, Itgb5, Sectm1b, Ptges3l, Flrt2,
Gpbp1l1, Ttll11, Prodh, Nup214, Ckap2, Klra2, Hint3, Nol10, Ttll5, Inca1, Akr1b1, Tmem63a, Mrm3, Med22, Qrfp, Cep290, Snrpd2, Ppwd1, Actr3, Mia3, Spry4, Synj1, Slc25a28, Exosc2, Plxnb1,
Rps15, Mettl23, Tsku, Smim8, Cops7b, Cd99l2, Cbx1, Polq, Rps12, Ttk, Scx, Rbmx, Mrpl34, Cyb561, Agpat2, Coa6, Phykpl, Ccn5, Emp3, Rps8, Srp68, Cd44, H2bc12, Klhl11, Stx4a,
Taco1, Upp1, Prkch, Gar1, Ncbp3, Gpx1, Smarcd2, Tubgcp6, Mis12, Skic3, Mynn, Polr2h, F11r, Ndufs4, Prdm10, Ier5l, Pofut4, Wnk1, Zfp697, Psmd3, Osbpl9, Pex12, Slc45a4, Tbc1d1, Ier3,
Adck5, Mapre2, Smg8, Sdad1, Tgds, Tsr2, Arhgef7, Slc8b1, Abcb8, S100a6, Tbc1d19, Ak1, Slc35d1, Sf1, Zc3hav1, Cnnm3, Msh4, Fosb, Niban2, Rras2, Ranbp3, Amotl2, Ccdc146, Rad52, Rnf13,
Matcap1, Kif1c, Lmbrd2, Vars1, Mitd1, Mrps23, Mettl15, Ergic1, Prr3, Rps18, Chchd2, Polr1h, Yeats4, Rab8a, Rpl18, Aagab, Rack1, Chmp3, Tyms, Nelfcd, Traf5, Kntc1, Zbtb11, Hist1h2ap, Pik3ca,
Tubgcp3, Emc6, Septin10, Ptcd1, Ptpn2, Col12a1, Eef1g, Pgp, Mak16, Vegfa, Cebpd, Taf4, Klhl1, Thyn1, Dnajb2, Rasd1, Fndc7, Abca7, Mcl1, Wdr5, Tec, Actn4, Fgfr4, Pnpt1, Ppm1b,
Ddx3x, Esyt2, Cdca3, Zfp597, Fam222b, Bnip3, Rbm4, Snrpa, Polr1b, Faf1, Ndufb7, P2ry12, Cpne8, Ybx1, Sh3rf3, Ube4b, Ap4e1, Hrh1, Orai3, Nop53, Pole4, Snrpc, Ccn2, Wee1, Slc16a9,
Ppil3, Nceh1, Zdhhc6, Puf60, Ing5, Syvn1, Tsr1, Sirt2, Sprtn, Micall1, Mrps27, Exosc5, Cfap36, Kif9, Cdk19, Ppia, Commd1b, Mlst8, Ccdc51, Ptpn5, Zfp282, Tfrc, Mbnl2, Lmnb1, Setd1a,
Zfp91, Paf1, Pcyox1, Mmp3, Ell2, Kdg4, Mkx, Ttc16, Lrrc45, Ddx46, Zfp560, Tm9sf1, Cyp20a1, Asl, Ufm1, Mrps18b, Xntrpc, Adam15, Scp2, Mad2l1, Utp3, Denr, Hsf1, Psmc3ip, Trim47,
Ddit3, Abhd16a, Knop1, Nap1l1, Rrn3, Far1, Gtf2h3, Trnau1ap, Nedd9, Caml, Jpt2, Fam8a1, Cdca4, Paxip1, 4933427D14Rik, Gpd2, Abcb1a, Wdr54, Timm13, Rin1, H2ac6, Mrpl35, Tnfaip3, Msto1, Megf9,
Herc3, Asb13, Dnajc3, Klhdc10, Slco2a1, Arf3, Trim8, Usp1, Kctd2, Nt5e, Gna13, Ccdc15, Tmsb4x, Tex10, Rad51, Cldn12, Arhgap26, Dpm3, Bckdha, Ssr2, Endod1, Lrrk2, Rbm48, Ankra2, Tia1,
Hypk, Tex9, Arid5a, Polr1d, Zfp24, Slc25a29, Pdhx, Ciao3, Zbed6, Smn1, Pip4k2b, Aco1, Lyrm4, Timm8b, Pctp, Stap2, Hmgb1, Capza1, Ppp2r5b, H1f2, Id1, Ppm1a, Cutc, Rbm39, Got1,
Eif4enif1, P4ha1, Cops4, Ifngr1, Zbtb20, Bckdk, Tmem260, Ebag9, Pdss1, Cops8, Smdt1, Dbr1, Tfb2m, Gpr39, Etf1, Xrn2, Ndufc1, Pih1d2, Vps4a, Mtnd1, Ttc8, Rbx1, Nsl1, Rngtt, Glt8d1,
Gm10715, Chchd1, Sumo1, Arid3a, Tbck, Rtf1, Taf13, Mmp7, Slc19a2, Terf2, Zfp738, Rdm1, Rtn4ip1, Gba2, Ctla2b, Ctnna1, Eme2, Ctbp1, St7l, Xtbd1, Src, Vps39, Slc4a2, Ripk4, Fam107b,
Unkl, Fbxo22, Uhrf2, Trub2, S100a3, Nudcd1, Snx17, Nek4, Zswim3, Xrcc5, Haspin, Smim3, Cep170, Atp5mk, Opn1sw, Septin9, 1810062G17Rik, Adck2, Elovl5, Brd2, Rnf214, Gtf2h5, Pomt1, Ss18, Eif5b,
Rab33b, Pif1, Vma22, Psmd4, Zfyve27, Cdkl2, Bmal2, Tcf4, Calm3, Gfpt1, Dgka, Tmem183a, Gnpat, Ormdl3, Rapgef3, Cenpf, Kif3b, Snapc5, Gck, Nbas, Wdr37, Ezr, Anapc7, Itpr1, Dnajc9,
Pacsin2, Tsc1, Trim35, Tmem50a, Pabpc4, Ccdc157, Emc4, Urb1, Cdh24, Msh5, Ap1g1, Ern1, Cage1, Cdca7, Lsp1, Mrpl10, Dcph1, Stard7, Sh2d1b1, Trp53i13, Eml6, Hspa2, Dctn6, Arl4d, Dbnl,
Pgap2, Rpl7l1, Pkd1, Pcna, Hsd17b12, Aldoa, Spag7, Palb2, Mphosph10, Fpgs, Xpo1, Recql5, Trim37, Rnf25, Pign, Eef1d, Snx1, Edf1, Csf1, Hps1, Limk2, 9430015G10Rik, Mrps34, Wdr1, Usp46,
Pkp3, Extl2, Insr, Hdac10, Sdc1, Asxl1, Id2, Oxld1, Dnai4, Areg, Bysl, Med8, Ssrp1, Ldlr, Ube2m, Dars1, Commd7, Ikbip, H2bc9, Slc5a3, Bdkrb1, Zc3h7a, Polr3e, Rpl7a, Ttc13,
Nuak2, Tada2b, Atxn1, Coq3, Myo10, Gnai3, Cep192, Sec14l2, Zfp62, Nsa2, Gatad2b, Mutyh, Psat1, Tma7, Slc44a2, Lhx6, Rab20, Nif3l1, Cdk10, Bnc2, Hdac5, Cx3cl1, Mad1l1, Timm10, Ropn1l,
Trim16, Lurap1l, Heatr3, Alkbh7, Wasl, Sub1, Dennd10, Lrrc1, Tmub2, Stt3a, Khdc4, Slc30a7, Cav2, Ndufs8, Mesd, Bptf, Tnrc6b, Ado, Erp44, Ackr3, Hexb, Eif6, Rnf146, Tspo, Rxra,
Clcn6, H1f4, Zfp866, Ifi204, Arid4b, Rsad1, Lat2, Tuba1b, Pnn, Clpp, Mfap1a, Cramp1, Hspa4, Hdlbp, Set, Pym1, Irgq, Id3, Phf1, Duoxa1, Ormdl1, Gm28047, Dhx32, Grk5, Vmac,
Lrba, Kank3, Psmd8, Lactb2, Exosc3, Bmf, Mien1, Cuedc1, Mast3, Sart3, Cep120, Ldha, Tcp1, Rpp30, Dipk1a, Pole3, Atp5pd, Sat1, Rpl35, Trmt6, Sphk1, Esf1, Pcid2, Sox4, Rabl2,
Larp4, Flvcr1, Tcf7l2, Lig4, Ap2a1, Chchd5, Pcbp4, Maip1, Hnrnpr, Atraid, Lrrc14, H2ac22, Commd1, Flad1, Ccdc134, Zhx2, Sumf2, Rap2a, Kansl2, Plac1, Rab1b, Kif3c, Ca9, Stradb, Spred1,
Mkks, Dhcr7, Gm21738, Herc6, Farsb, D3Ertd751e, Gtf3c4, Zfp825, Rufy1, Mcpt8, Ubqln1, Stk25, Zfp219, Phf23, Washc5, Snrpe, Ap2b1, Selenos, Pet100, Cbx2, Mrps18a, Fhod1, Hipk3, Telo2, Nudt1,
Ric8a, Dnmt1, Dhx33, Txlna, Endov, Hirip3, Spsb1, Klf7, Phf14, T, Trim32, Col18a1, Atad2b, Retsat, Hivep2, Cep76, Ephb4, H2ac15, Krt8, Zrsr2, Ublcp1, Bap1, Gpam, Dhx16, Psen1,
Bltp3a, Vps51, Kcnk7, Abcf1, Jagn1, Tmem39a, Or1e22, Fam227a, Cbfb, Ripor2, Ggnbp2, Cmah, Ppox, Gmip, Gm10382, Tubb6, Sdf4, Lrrc27, Txnl4b, Grb2, Creb3, Hsp90b1, Esd, Ino80, Prdm9,
Phip, Hinfp, Nfix, Alg2, Atl3, Psma7, Epn3, Tardbp, Slc1a4, Cfap126, Aen, Pitrm1, D8Ertd738e, H2ax, Myh10, Rbm27, Septin2, Mpg, Arl4c, Spink13, Wdr43, Adprm, Tti2, Mal, Ttll12,
Nfkbiz, Pdgfb, Slc25a4, Bnip2, Acaa2, Polr1c, Mpzl3, Rassf1, Yipf3, Klf13, Trmt1l, Asb6, Klhl9, Zbtb35, Swt1, Cdc42se1, H2ac11, Il6st, Cdc26, Mmp13, Sod1, Calm2, Mageb3, Nfkbib, Kdm3a,
Pomgnt1, Cldn7, Gabpa, Carf, Syngr4, Aurkb, Tcte2, Zfp787, Rere, Yod1, Plk3, Mars2, H3c2, Xrcc3, Chmp6, Rfx3, Vapa, Cdan1, AU040320, Baiap2, Zfyve26, Stx1a, Nxt1, Zfp382, Zfp189,
Crot, Slain2, Fem1b, Smurf1, Lgals8, Mettl22, Dhrs11, Nme1, Foxm1, Flcn, Pnpo, Eif3b, Stt3b, Rcor1, Ccm2, Ddx1, Letm2, Galnt10, Zfp217, Nup58, Mgat5, Gid8, Cenpo, Ttll4, Trpm7,
Smyd4, Hacd2, Tmbim1, Timp3, Maskbp3, Fmn1, Mfap1b, Rpl35a, Moap1, Eif4a2, Scrib, Myo9b, Glt28d2, Ccdc62, Sec11a, Mybbp1a, Ankhd1, Ptk2b, Mrpl27, Rpl9, Pik3c2a, Rps29, Lmf2, Carinh, Kif14,
Kif5b, Tradd, Prps1, Suds3, Gprc5a, Tma16, Epb41l1, Pxylp1, H2ac23, Farsa, Ergic3, Gstz1, Kars1, Stxbp2, Vma12, Rbck1, Srsf10, Atp6v0d1, Sdhd, Ccdc191, Tmem33, Spp1, Add3, Exd1, Gpr19,
Ift52, Ninj1, Tm2d1, Hmgn1, Pank3, Gtsf1, Ark2n, Azin1, Trak2, Irf1, Psmg4, Mbd3, Aff1, Gpatch2l, Cog8, Ehd1, Mpnd, Neu2, B3galnt2, Tcf3, Pold4, Gpn2, Ppp1r18, Zmynd12, Mfn1,
Pld2, Fam131a, Mrpl13, Rhbdd2, Nop16, Men1, Bud31, Gm5444, Mre11a, Ctsw, Taf5, Irf2bpl, Ints12, Akr1a1, Arhgef18, Plau, Cep19, Mdm2, Snai2, Ift20, Irx2, Raf1, Tmem126b, Txndc17, Pex13,
Gpx5, Jup, Rexo1, Ankrd52, Ncln, Taf1a, Rps6ka4, Toe1, Bloc1s1, Lrrfip1, Tob2, Spdl1, Rpl21, Tmem242, Fbxo46, Hmox1, Noxo1, Tomm6, Mrpl57, Tomm22, Itsn1, Cep95, Adpgk, Srd5a3, Lamtor4,
Shank2, St3gal6, Gmnn, Rad51b, Kifc5b, Rps27a, Rpia, Fam161a, H2bc7, Clhc1, Thg1l, Ipo7, Ppp1r10, Usp36, Adamts1, Tcf25, Cotl1, Dmtf1, Atp13a1, Gpr87, Noct, Ints13, Dpy30, Tmem41b, Sec23b,
Gm11168, Rint1, Cyth3, Slc52a2, Ift57, Prkci, Eif2s2, Krtap1-5, Iqch, Mier1, Atp1a1, Nfatc2, Nxf1, Gatb, Mindy1, Nsun6, Zfp740, Lrrc28, Alg3, Rcc2, Utp23, Cfap52, Senp5, Pygb, Rpl19,
Iqank1, Mrpl49, Ippk, Impa1, Atg9b, Atp5f1d, Cmtm7, Pex10, Ndufs3, Nubp1, Cep57, Ccne2, Immp2l, Akt1s1, Kmt5b, Cnnm2, Srp19, Atrnl1, Pgd, Rpl30, H4c1, Slc7a7, Slc9a5, Ubxn7, Cln8,
Mrps10, Kif18a, Aldh18a1, Mtbp, S100a4, Timp1, Katnip, Rrbp1, Nmrk1, Rhoa, Aga, Troap, Kazald1, Csde1, Atxn2, Rgl2, Cog4, Rhob, Tmem216, Gab1, Jag1, Rbl1, Cpsf7, Gspt1, Def6,
Efnb1, Mrps18c, Rnaseh2a, Nt5dc3, Ints6, Tmem40, Dguok, Wdr45b, Rad1, Nup37, Rfwd3, Rad18, Azin2, Per1, Rbbp5, Tex2, Cirbp, Tmem143, Xbp1, Fzd1, Nsun5, Aatk, Mettl5, Slbp, Ppp2ca,
Fos, Myl12b, Mrpl20, Ddhd2, Trp53inp2, Cdk5rap1, Map3k2, Alg12, Casp8ap2, Trappc2b, Rmdn1, Akap8, Brd8, Cadm1, Napepld, Dtnb, Gcn1, Naga, Clptm1l, Stx5a, Lnx2, Tubg1, Tgm2, Zfp407, Rpap3,
Vezt, Krt16, Dnajb12, Ranbp1, Cep350, Abitram, Papss1, Slc66a2, Slc35f6, Tbc1d14, Ptrh1, Surf6, Zfp365, Fgfr2, Pank2, Plscr3, Ptges, Serinc4, Klhl26, Cyp51, Tcirg1, Rbm12, Vps13b, Nfib, Tlcd3a,
Fkbp2, Tgfbr2, Exoc7, Atp10a, Zfp87, Polr2k, Crim1, Nudt8, Nfkb2, Cox11, Slc68a2, Kdm4a, Tent4a, Proser1, Sirt6, Haus3, Taf9, Rpl15, H2bc14, Uspl1, Pag1, Arhgef10l, Tuba4a, Nfyc, Nedd1,
Rundc1, Baz1a, Etv5, Slc71a2, Nop58, Marf1, Gata3, Gm10722, Rnf139, Igf2bp2, Tmem11, Pla2g6, Ndufa12, Tsen15, Mettl18, Lta4h, Yif1b, Calu, Trappc11, Cox18, Eloc, Adam12, Usp48, Med1, Piezo1,
Nfyb, Masp1, Gsto1, Cfap97d1, Flnc, Klhl28, Pigw, F8a, Naa15, Ybx3, Elk4, Mpv17l2, Rnf151, Angel2, Zfp661, Sh2b1, Tiprl, Cep170b, Cfap97, Mtnap1, Tbc1d32, Spice1, Cand1, Itga3, Tedc1,
Mphosph8, Clasrp, Sir2l1, Aqp3, Pms1, Trib3, Mocs3, Tmem230, B4galt3, Dus1l, Gtf2a1, Wbp1, Psph, Synj2bp, Cenpe, Zfp622, Nabp1, Kansl3, Sdhc, Atf1, Zfp398, Noc3l, Rela, Ndufs7, Ddx20,
Mdc1, Fignl1, Casp3, Rarg, Cyb5a, Exoc5, Pla2g4a, Pkp1, Ing4, Champ1, Trmt1, Dhx9, Zfat, Atp6v1h, Eea1, Ankfy1, Nkiras1, Ltbp1, Taf1d, Cnpy4, Fads2, Ufsp1, Bag4, Cad, Map1lc3b,
Taf12, Pvr, Rsrp1, Katnal1, Zranb2, Cyfip1, Btbd9, Gpaa1, Hnrnpa3, Apbb2, Sufu, Supt20, Llph, Pam16, Mpst, Sgpp1, Acly, Iscu, Mrpl48, Irf6, Ldah, Kcnn4, Coro6, Usp42, Mad2l1bp,
Vps18, Ssmem1, Ptpn14, Rpl27, Pcmtd1, Cbx8, Wwc1, Ift46, Plek2, C8g, Cenpk, Clp1, G3bp1, Tm7sf3, Ubr4, Dohh, Apc, Tiparp, Fam168a, Ccnt1, Uqcrfs1, Ppp1r15b, Hmga2, Kri1, Nup50,
Snrnp35, Uqcc3, Aknad1, Sipa1l3, Apex1, Jpt1, Pfdn2, Samm50, Smarcd3, Eif3g, Nup205, Itprip, Cops2, Stn1, Efnb2, Inpp5k, Lama5, Prkaca, Ppp1r9b, Timm22, Rrp9, Ift27, Exosc8, Ywhaz, Cda,
Gak, Nprl3, Agfg2, Yars2, Ypel3, Usp16, Sephs2, Elp2, Dgat1, Nup155, Dynlt2b, Smarce1, Rps14, Poldip3, Fam50b, Rbbp4, Krtcap3, Med29, Txndc11, Zfp341, Nudcd3, Mrpl58, Cct5, Chka, Schip1,
H3-3a, Rida, Ndufb3, Tnfrsf23, Prpsap1, Dnaja1, Wtap, Rab31, Zdhhc24, Xrcc4, Ran, Prpf3, Pstk, Ctla2a, Dennd1b, Sh3d19, Ndufs1, Mapk14, Abcb1b, Pde6d, Rps7, Strip1, Tmem97, Sdf2, Luc7l2,
Cd14, Manf, Mid2, Ubald1, Sfswap, Gcat, Mrps5, Rin2, Cdc123, Fam110a, Fdx2, Sh3bgrl3, Rhot2, Gnl3, Psmd5, Ercc5, Knstrn, Slc20a1, Nudt12, Gm28042, Inhba, Usp18, Ino80b, Kif2c, Dynll1,
Mrpl42, Faap24, Nfatc3, 4933424G06Rik, Rara, Rab21, Flot1, Gipc1, Slc30a5, Zbtb37, Mrpl43, Ppp4r3b, Slc38a2, Rad21, Lcmt2, Pfkfb2, Rpusd2, Luc7l, Atp6v1b2, Zfp760, Nemp1, Rccd1, Hnrnpm, Iqck, Hsp90ab1,
Rpl4, Osmr, Mthfsd, Scamp3, Stat6, Clcc1, Arhgap31, Vash2, Mrto4, Zwilch, Coxfa4, Spaca6, Bcl7c, Fdxr, Unc13d, Nip7, Asrgl1, Eif4a1, Serpine1, Sf3b2, Uggt1, Fgd3, Psmg1, Stoml2, Ddx31,
Clec12a, Rps5, Bin1, Zhx1, Ccnl1, Tnpo2, Marcksl1, Ddrgk1, Ebf1, Zfp707, Cln3, Magi3, Plekhh2, Cox6a1, Ap1m1, Svil, Pwp2, Chd8, Gga1, Gart, Myo19, Mogat1, Srebf2, 1700064H15Rik, Ptch1,
Stx12, Trappc13, Nfxl1, Ralbp1, Fau, Pdss2, Xab2, Cttn, Atp6v1d, Sgo1, Paxbp1, Supv3l1, Phf7, Zfyve19, Rnf115, Cd47, Capn10, Gm10720, Rwdd4a, Lrr1, Epha2, Psmb7, Fndc3b, Rpp21, Elmod3,
Acad8, Apobr, Bcar3, Tln1, Pum3, L2hgdh, Nobox, Sfpq, Fbxl9, Thada, Txndc9, Gm42791, Ndufa10, Rsbn1l, Gm5617, Zdhhc18, Mcee, Stra6, Pus10, Ntaq1, Msrb1, Acer3, Nsrp1, Slirp, Notch4,
Antkmt, Fam3a, Kdm4c, Ubtd1, Slc4a7, Ep300, Tmem198b, Lrp1, Gdi2, Ccnd1, Cdca2, Rpl23, Stk16, Phc3, Pheta1, Pigk, Rabep2, Tpgs1, Erbb2, Ncoa2, Klhl20, Rb1cc1, Otub1, Ccdc57, Npr3,
Cycs, Gtpbp3, Adgrl1, Bcs1l, Twnk, Vcl, Ttc14, Anxa1, Cpt1a, H2ac8, Ppp2cb, Tns1, Ift56, Ap2m1, Asah1, Alg14, Ece2, Nudt18, Txnrd2, Arrdc1, Phlda3, Atox1, Kif17, Plaur, Cpsf2,
Cit, Tipin, Atpsckmt, Rrm1, Dnaja3, Timm17a, Maff, Cnst, Alg5, Nisch, Selenow, Lrrc46, Ostc, Ptpa, Hbp1, G2e3, Dnali1, Sf3b1, Iars1, Orc3, Abcf3, Aplp2, Anapc1, Gadd45b, Metrnl,
Trim17, Smim33, Ncapd2, Rps19bp1, Brix1, Anxa5, Mmp10, Slc7a6, Tax1bp3, Frg1, Gm10941, Dlg1, Bloc1s4, Cabin1, Gcnt2, Ly96, Ddx24, Sgk1, Styk1, Csrp1, Acot9, Kif20a, Edn1, Ctsb, Cyc1,
Raver1, Nup85, B2m, Qrich1, Eif2b4, Rrm2b, Narf, Snap47, Ube2j2, Lrpprc, Ccnyl1, Iqcg, Cyb561a3, Dnajb14, Frs3, Pyroxd1, Pafah1b3, Bcl2l11, Wipi2, Tcea1, Parp2, Ephb3, Myc, Zdhhc16, Arrdc2
